NCI-H1581
Homo sapiens, Harmonizome dataset Klijn et al., Nat. Biotechnol., 2015 Cell Line Gene Expression Profiles

disease: large cell adenocarcinoma; non-small cell lung cancer (Cell Line Ontology, CLO_0008003)

Set type: cell line
Association: gene-cell line associations by differential expression of gene across cell lines
Measurement: gene expression by RNA-seq

High expression (1259):
IFT70A, OSBPL8, MRPS30, PHF6, ACTRT3, EXOC3-AS1, C1orf53, AP5M1, UBTF, DUSP6, NUP155, AHCY, SPATA2L, MTG1, LINC01816, ATP2B1-AS1, WDR70, LOC100132215, HERC3, OTX1, ATP2B1, GIT1, COG8, IQCH, TEDC1,
IFT70B, NPM3, CA11, RNF32-DT, VPS9D1-AS1, RPL37, CHST7, GFOD2, FBXL22, TWSG1, FGF11, UBL7-DT, RTTN, TOB2P1, VPS9D1, VARS2, RING1, TSNAXIP1, LOC153684, KIFAP3, SRSF9, VESTAR, PDF, EXOC5, LOC100287808,
FGFBP3, FUT2BP, FBXW4, COL5A2, USP3, LOC728613, SIN3A, TMEM185B, CENPBD1P, RSPH9, ITGAV, PARD6A, FAM171B, BRF1, FHOD1, LOC100506674, NEURL2, SNUPN, RGS2, SIX5, LOC100505942, ARL2-SNX15, MIR1915HG, PBX2, LYRM4,
RNASEH1-DT, PIGP, PCLO, SAMD15, SMYD5, EPOP, TBKBP1, ISYNA1, DNPH1, CFAP418, SELENOH, ANGEL1, CCDC102A, MYLK4, BBS4, ARL2, GSTCD, RPL30, TLE1, PNMA1, IMP3, MTA1, JPH3, TTC21B, PARP16,
ZC3H15, ZFR, LOC100507437, HSP90AB1, MIF4GD, KLHDC3, ZCCHC3, RHPN1-AS1, BEX3, CUL7, XRCC3, FAAP20, ID2-AS1, ZNF775, NUTF2, GRIK1, P3H4, RXRB, GART, DDX19A, HEATR3, LOC728024, RPLP1, G6PC3, COMMD4,
RAB34, CTDSP1, MCRIP1, XPO1, PRPF40B, PTRHD1, SLC9A5, ANXA1, CEP112, EHMT2, FBXO43, LOC100507033, KIF7, ARL4A, ZBTB12, ACOT2, SMO, TYSND1, ADSS1, LOC100132356, USP3-AS1, GAD1, GINS1, RUVBL1, NAB2,
C2orf68, CFAP69, HS1BP3, CREM, SIVA1, C6orf120, TRIM65, UQCC2, IL17RD, ARID3B, GORAB, RGL2, PPIL1, FBXO8, RND2, PIP4K2B, THAP11, DHRS4, ZNF839, CHTF8, ANK2, CIB2, BCL2L2-PABPN1, TMEM177, PABPN1,
ZC2HC1C, LOC100130027, NELFE, TERT, NSD3, TMEM121, CPSF1, ZDHHC2, AGBL5, SAMD1, MAP3K12, PRRT1, TMT1B, NSMCE4A, GLI1, BAIAP2-DT, DDHD2, SCNN1D, REV1, SKIDA1, SEPTIN2, GASK1B, PCCB, MPP2, LOC643072,
PRMT5, ARHGAP19, TADA3, DLGAP1-AS1, GATC, KAT2A, DNAAF2, RANBP10, LOC100506639, RPL13, CAND2, ANAPC7, LRRC28, IFIH1, SYNE1, MUTYH, SERPINI1, POC1B, AGTRAP, SMIM19, ING5, RBM12, GCFC2, GALNS, EDC3,
RPP25, IPO4, NRAV, OXLD1, RPS29, ARHGAP19-SLIT1, TADA2A, MAMSTR, SPRN, SLC25A13, WDR97, ZNF503, TRMT112, FKBP10, FLJ41757, FBF1, NME1-NME2, CD164, NME4, MORN2, POC1B-GALNT4, KCNIP2, NCR3LG1, PDIA6, CNPPD1,
BPHL, ERG28, BAG6, ULK3, PSMD3, FKBP3, VASH1, CEP44, PDE6B, SLC29A1, TMEM260, AKR7A2, GPRASP3, CAPS2, FADS1, CCDC17, LBX2-AS1, POLR2G, GMFB, ZC3HAV1L, FAM86EP, ARHGAP39, SPAST, ATP6V0E2-AS1, ZNF517,
TGIF2, GALNT4, TRMT61A, CIAPIN1, ERICH6, TMEM216, TMPO-AS1, NHSL1-AS1, GPRASP1, LOC646214, ZNF282, RMDN1, ACOT1, SOX12, SDR39U1, ACAD10, RPL31, GPR3, KREMEN2, VPS25, LBX2, DOCK1, NONO, CCT7, RALY,
ZNF786, COLEC11, LOC100506753, ZNF876P, SNRPB, YY1, ETV4, MBIP, CMTR1, LINC01521, SPATA25, RNF135, UBL7, TMEM150A, FAHD2B, COPRS, FAHD2A, TLCD1, SCRIB, LOC646719, EMC9, TPI1P2, TTC31, UTP18, SLC25A39,
RPL4, SPINDOC, TMEM218, AAGAB, ROCK1, PSMB5, NDUFB8, KCNIP2-AS1, CWF19L1, FAM86C1P, ZNF239, ABT1, LINC01278, MTMR12, OPRL1, SPAG7, HMG20A, RBM28, CTDSP2, LINC00667, ABI2, APRT, LOC648987, AP4M1, ARF5,
LOC100507547, NUDT14, ITPA, LOC100630918, TKFC, TMEM41B, CERS5, BTBD1, SLC38A7, SLC35H1, ACACA, WDR75, FAM217B, PRX, PYGM, ZNF696, NEDD8-MDP1, TOMM6, FAM86C2P, EXOC2, METTL3, RBFOX3, TP53I13, ATXN7L3, RSPH4A,
ACACB, LZTS2, ABHD15, SNX3, BMPR1A, MT1F, NEDD8, PGAM5, REEP2, HSD17B1, TRAM2-AS1, CDCA4, SNRPC, SMARCA1, WDR59, SLC33A2, CPLANE2, PSKH1, TIMCC, PRDX5, ADCK1, ANO7, MEN1, SIDT2, MAD2L2,
CZIB, SNX31, EXOSC6, LTBP4, GOLIM4, TLNRD1, POLL, LRP4, ELK1, BORCS7-ASMT, ERGIC3, POP5, ERAL1, CDK4, BOP1, APEX1, ZNF732, TAF6L, IPO7, SF3B6, SLC46A1, DPY19L4, ODAD1, EDARADD, DNM1P35,
GLIPR1L1, BLOC1S4, ZBTB22, PACS2, TRAF3, MRM1, CLBA1, PROCA1, HACD3, SLC35F5, IRF2BPL, FKBP1B, AMDHD1, CHMP1A, LNP1, ITGA2B, MPI, CLPX, TM2D3, PABPC1L, PRMT5-AS1, SNX15, ICE2, RCOR2, LRWD1,
ZNF219, PRPF19, DROSHA, ATP9A, MRPS16, ACTR1B, RPL8, ANP32A, PHB1, SP3, FAM171A2, CPSF4, BBX, NDFIP2, LRRC27, CASP9, TBC1D32, LINC00526, AXIN2, ARPIN, EFTUD2, VMP1, DDX39B, SFT2D3, ANKRD13B,
WDR54, SARM1, EDC4, SOD1, EMILIN3, BIRC5, ATP6V1G2-DDX39B, LHPP, MATK, CYREN, H2AC11, ARHGAP4, CMC4, PPP1R9B, CFAP263, PDE5A, PDE4A, PHF13, COG4, RPIA, SPRED2, BRF2, SSBP4, COIL, C20orf204,
TARS1, DDX28, MCM2, NEURL1, E2F5, TMUB1, LOC100129534, POMT2, KIFC1, GTF2H4, KLHL41, IRS1, SZRD1, MPV17, NAP1L1, RBM19, CISD3, TIMM17B, UBAC2-AS1, AS3MT, PCGF2, STK32C, PUF60, SF3B3, EXOC7,
PSMB3, LOC100507462, PRSS54, KNDC1, SIRT3, TMEM14B, LOC100652972, NDUFS6, TMCC1-DT, DIS3L, NIF3L1, LRRC37A6P, SNTA1, PLPBP, DLX2, CCDC167, VPS4A, STRADA, NME2, TAF6, JRK, LAMTOR4, NHSL1, SLC20A2, YAP1,
TGFBR3L, LSM1, MAFG-AS1, AAAS, MC1R, C1QL4, TTL, STRN, KIF17, SDHAF3, NUP153, MAP3K7, SKIC8, SPEN-AS1, ATP5MK, PRR3, C3orf18, ZFP64, C16orf46, SNRNP40, MSH4, CAD, ACTR5, SCML2, NEK9,
BBS2, MTCP1, TMEM266, RAC3, DDB1, BCCIP, TARBP2, SPSB2, IGF2BP1, SRF, MRPS11, RDH10, CIAO1, LRP4-AS1, NAA40, LHX4, PDCD11, STARD3, PEX10, TNFRSF19, THTPA, RASL10B, RALBP1, ENKD1, MEA1,
SNAP47, TMEM231, E2F4, FANCL, PLPPR3, DCTN1, MGC72080, ENY2, DNAH14, AUP1, MARK3, PPP1R16A, COPS7B, GUSBP4, ARL3, TRIM27, UFSP1, RAN, RPN1, SEH1L, SLC29A2, CCDC142, HMGN1, DENR, VGLL4,
NAA30, SOCS2, TMEM101, BCL7C, WASHC2C, XXYLT1, FBXO24, DST, SCAND1, WRAP73, GJD3, ZNF672, SLC8A2, PCSK4, COA5, INTS8, KPNB1, RPP40, OLMALINC, ZFR2, HSD17B10, PIGC, ZNF76, MACROH2A2, CDC42BPB,
USP27X-DT, XKR8, ERH, LOC399815, ANXA2R, POLB, ATP5MJ, JAM3, PSMG4, SPATA32, WDR35, RHEBL1, POLE4, LINC00339, USP34, RNF26, NUP85, MORN1, KLHDC2, EID3, UROS, CNNM3-DT, RPL27, EIF4EBP1, FOXK2,
HEY1, GEMIN2, LINC01144, CELF5, MIS18A, WDHD1, GAREM2, DMAC1, DLEU2, RAD51D, COQ8B, NME1, LAMA2, PCBP1, C1orf174, MRPS28, MRPL46, SRD5A3, TCEA2, PSEN2, DDX19B, SMARCD3, TINF2, PYCR3, XKR9,
ZBTB42, TCEAL8, CNPY3, CCR10, ATXN7L3B, COA7, ZSCAN2, BAG4, NGDN, HNRNPU, HSD17B14, TRIM39-RPP21, FAHD2CP, CYB5R5, RBM10, GSTZ1, ASIC3, ARNT, DUSP3, STEAP1, CKLF-CMTM1, SUB1, TMEM35B, ATP6V1E2, PRRC2A,
AP5B1, FBXO15, MTHFS, PAIP1, LOC100652768, PSMC6, RTL8A, ZFYVE26, TMEM18, PEX11G, INTS6L, NASP, TAF8, MIR939, FBXO4, E2F6, ZACN, ZNF341, ZNF276, BBS10, ST20-MTHFS, AP4S1, MRPL10, GNAI1, SPOP,
MARVELD1, CLPTM1L, ZC3H18, ZNF32, PPP2R5D, FBXL15, CTSK, GPX4, CKLF, SERTAD1, ROBO3, SLC5A6, DLGAP1-AS2, RRP15, ATAD3B, CDK3, HNRNPLL, GOLPH3, ARHGEF25, SNAI3-AS1, SPAG4, TONSL, SNRNP200, URB1, ZNHIT3,
PPIL6, C16orf86, IFT22, GSTA4, TIMELESS, IER2, BRAT1, GCGR, NR2F1, GLI4, METTL23, RAD1, IBA57, MKS1, ORC3, JMJD4, XRCC2, MAP6D1, POLR1C, MCM7, AQP11, ZFP41, EPOR, TMEM223, KCNN1,
AGPAT1, AHSA1, ANKRD24, CCNY, COX4I1, ARL13B, TBX21, MSH2, TMEM42, RAB6B, MTHFR, ZNF638, BCAS3, KANSL3, GNL1, CLCN6, NIT1, ZFP90, EPB41L2, TMEM102, COPG2, KLC1, CTRL, MIB1, SPRY2,
KAZALD1, ZIC2, PEX2, SFXN4, POLR2C, MEIS2, C1orf216, TMPO, GHDC, CHRNA3, NUCLEOLIN, FAM168B, TRDMT1, NUDT21, PAXIP1, RBM20, GPR153, TOGARAM2, CBFB, SMIM29, CNBP, LOC100507501, DSE, ASPSCR1, ATP6V0D1,
CEP164, DNAJC19, ZNF487, PEG10, PPT2, PRRT2, GALK1, RTBDN, GNL3L, PHKA2, NT5C3B, LIPT2, SEC11A, MPLKIP, SMC6, GABPA, PM20D2, NFKBIL1, LRRC46, SSPOP, SPG21, MAD2L1, AK7, ADGRL1, TTC8,
LRRC73, SLIT2, LRRC37BP1, BRD2, EIF2B4, SPA17, POLR1A, CCDC74A, MMP11, COQ6, LRRC47, SNX1, TET1, ISCA2, RORA, SH3GL1, CHRM4, EXTL2, POLR2D, BOLA3-DT, CHD5, LOC100507554, FANCA, TTC27, LINC00235,
PEX39, C14orf93, EML3, VPS26C, CDS2, FAM53A, GALNT11, RFNG, PYCR1, XIAP, ULBP1, ITM2B, FOXN3-AS1, VCF2, PIGU, NFATC4, VPS33A, NUP93, PDCD4-AS1, ATP5F1B, SEM1, MLLT6, SMIM13, TMEM170A, PKDREJ,
AAMP, LOC100507395, MRPL3, PDZD4, ACP1, SIKE1, GPS1, ZNF2, VSIG10L, C2orf81, ZNF516, RPP21, NRAS, NDUFB2, DPCD, DNMT3B, DRC4, SLC11A1, PHF12, CHD1L, ALKBH4, AEN, SUOX, SANBR, CFAP206,
WDR73, MRPL14, MAF1, NUDT3, RNF166, MRPL49, PHF21A, RCC2, PSMD11, LOC643770, MIR937, ATRAID, TMEM51-AS1, TAF11, ZCCHC14, SLC66A1, TIMM8A, CDPF1, GET1, PPT2-EGFL8, NUCKS1, GPAT2, SKP2, ABHD14A, SIAH1,
XPO5, PRMT3, IFT56, ASPNAT, SPG7, SLC17A7, EXOSC4, POLDIP2, ENTPD1, PSMG1, FBXL9P, SHLD2, NUDT17, ACTA2, C15orf61, CACNA1G, CNOT9, CMTM3, PLPP5, INTS14, GATM, C16orf95, URAHP, SMIM45, FGFR1,
LOC100507217, CENPT, BRSK2, PDCD7, FAM161B, GTF3C2, ABCB8, NGRN, ODAD3, PLCG1, VTI1B, L3MBTL1, CEP70, PHF1, FAM229B, SFPQ, ZNF362, ZBTB35, FAM53B, CCDC138, BANF1, RCCD1, TRAPPC2L, RPA2, MIR2277,
KDM7A-DT, RRP12, ATP6V1C2, LIAT1, AGBL2, DHX35, CPNE3, BRD7, IST1, CEP19, PTCD3, TRA2B, HMGN3-AS1, KIF4A, PCED1A, LOC730098, PRDX3, MRPL30, SMIM8, ARMCX5-GPRASP2, SLIRP, VDAC3, CPT1C, DTX3, RPS12,
NIP7, DFFA, PABPC1, HEATR1, DNM3, CCDC87, CASC3, DDAH2, PSMA4, IREB2, LOC100507283, EI24, MNT, ERF, WDCP, ZDHHC11B, TSGA13, WDR13, RPS19BP1, C1orf122, DHX38, ZNF608, GPR137, ARHGEF40, EIF4EBP2,
SMKR1, RAB42, SDF2, ERLIN2, MIR564, LOC100507670, NFS1, MYADML2, ICMT-DT, HEXD, ATP5MF-PTCD1, OTUD5, DNA2, HMGCS1, PSTK, PER1, KMT5A, SNORA50C, DNAJC8, MAGEF1, KCTD20, HYAL3, ATP5MF, MAPK8IP2, LRPPRC,
ZNF511, DLK2, SYNGAP1, LYRM9, PCIF1, FANCC, PDK2, HDAC6, ATE1, PRKAR2A-AS1, ZNHIT2, PAK1IP1, PCCA, DHRS11, NDUFB2-AS1, HNRNPF, STARD7, ZNF853, SNRPG, DDOST, FAM86JP, STEAP2, COX5A, DHODH, OLFM2,
COQ9, GDF1, MMAB, AP3M2, LEMD3, MSH5-SAPCD1, ADGRB2, ZWINT, HNRNPC, LYSET, LOC642441, TMEM106C, SYP, WDR46, SLF2, RAD51B, CCT4, ZNF593, KIF28P, COX7A2L, SPIRE2, UTP6, LCA5, SEMA3G, ZWILCH,
RBIS, ZNF778, ANKRD28, COA8, RNF7, FBXO31, HEXA, PALD1, CDK10, MRPS23, ZBED5-AS1, IFT43, JMJD1C-AS1, PROS1, STAG2, CACNA2D2, FBXO17, FKBP8, GPX1, PLEKHG4B, PCBP2, ICE1, ABCD4, FGD1, CCHCR1,
USP11, CDC14A, DHX37, SPIN4, CELSR3, COX6C, SETD6, TOLLIP-DT, CNPY4, FAM222A, C11orf71, ARL16, TSTD3P, DTYMK, YBX2, LSM14B, CCDC24, NOTCH4, ANKDD1A, APC2, HNRNPH3, NOC3L, RNF5, CNBD2, POLE2,
LOC100128164, NEIL2, AMZ2P1, DCLRE1A, SIPA1, KDM4C, VRK2, CCT3, EEF1E1-BLOC1S5, DACT3, NKD2, MIIP, TBCD, PPP1CA, DUSP19, SLC19A1, SNAPIN, LOC100507634, TOP1MT, LSM2, PKN3, KIF5A, NDUFB11, QTGAL, TIAL1,
TRIP13, ABCF1, IGDCC4, TSEN54, DBP, ARMCX6, ADAM11, DVL3, ZNF771, MSH5, TBP, CIAO2B, MATN1, ASB13, MAPT, SLC35E3, ENTPD7, ASH2L, DEAF1, MRPS18B, KANK3, SYNJ2BP-COX16, MCRS1, AKT1, GFOD3P,
PLEKHH3, SPATA33, BOK, POLE, PLEKHA8P1, NAGS, CCDC171, USP2-AS1, PPP1R35

Low expression (349):
RAB14 PGAP3 FEM1C RAP1GDS1 ZNF619 FBXL3 MLANA CDR2 STARD13 KLF7 SLU7 UBR1 GCSAM PPP3CA MAST4 LYRM1 SP140L AIMP1 CFAP45 GLMP SETD7 STXBP5 ARHGAP42 CAPN12 RRN3
GADD45A POLK LACC1 CHCHD5 IVNS1ABP USP8 HECA FOXRED2 CCDC122 NHLH1 PDLIM5 REM2 SMARCA2 NFIL3 OVGP1 CMYA5 LOC100506606 PWWP2A ARHGAP26 MTMR6 STX17 MMAA STXBP5L DNAJC25 FAM120A
MPZL3 CD47 TTLL11 PDXDC1 FCHSD1 MFSD6 IGIP SP100 ARL15 MAP3K13 SPATS2L ANKRD19P SLAIN2 ZC3H7A STON2 PRAG1 GCNT1 ANKRD53 PTPRB UHMK1 LMO4 MT-TG SP140 MBNL2 CPEB4
PPP3CA-DT PLCXD2 RNF111 LOC644936 CASP8 NT5C3A LNX1 MT-TK POC5 ATG4A PRRC1 NIPAL1 TMEM38B PCNX2 SEC24D STK17B TMEM245 DNAJC3 ELOVL7 MARCHF3 ZSCAN12 PCGF5 DGCR11 GBP3 MT-TH
LRCH1 CLEC16A SAMD9 PMM2 EIF2AK3 USP53 DNAJB9 SEC24A SLC2A1 RNF6 MICAL2 ARRDC3 GBP2 NR1D2 ZNF622 FAM107B FAR2 ZFAND5 TVP23B C4orf33 PGGT1B SH3RF1 ABHD5 FBXW7 TBC1D8B
FKBP15 FBXO38 FAM133B MALAT1 ARFIP1 SCHIP1 GPAT3 RNASEL PLAAT4 MT-TW ZBTB43 MXD1 OCIAD2 MOB3B RNF38 CDKN2D TOM1L2 SCFD2 FRY IPPK ENPP1 DCUN1D3 CCNI2 SELPLG CITED2
TENT2 S100A11 C9orf152 ARHGAP18 IQCJ-SCHIP1 SLC25A46 AFF1 AKAP11 PARP4 SMC5 SEC16A ACSM3 EXOC8 TRIM38 PHLPP1 JUN ERP44 TMPRSS5 ENC1 ATP6V1E1 SLC1A1 NFXL1 POLR1F BCL2 TMOD3
RYR3 PDPK1 CCNP CREBL2 HPSE ZC2HC1A SAR1B TXNDC11 MYCBP2 BCL6 ATP11C MT-ATP8 ZBTB6 KLHL2 LIN37 UQCRC2 RAP2B PTGS1 SLC38A1 MAFK MTRNR2L8 MAP2K3 UGGT2 TAGLN2 EGF
KRAS RNF14 ACTN4 C2orf69 MED7 ZBTB20 TCAF2 TNS3 CCT6A3P ATG4D GALNT7 MEGF9 MYH11 IL23A EPAS1 B2M CERT1 FNIP2 SEL1L CYB5R4 TUT7 ZSCAN16 SAMD12 PTAR1 PGCKA1
SH2D4A ANGPT2 BICD2 SMARCA4 TRIB2 ALPK1 FER GIN1 APOBEC3A CAMK2D MRRF TMF1 FRYL LTBR MTND2P28 STK17A ALG2 ANKIB1 RETREG1 ZBTB21 OSBPL3 PHEX FBXO32 FBXL5 ZNRF2
CD44 TMEM62 SUN2 TICAM2 TMEM161B SLC9A1 USP47 LYSMD3 SNX13 ERCC5 LRP2BP VEPH1 LOC100129046 RNF207 MAP3K20-AS1 MAP3K21 KLF5 MT-TS1 ARAP3 YPEL3 ZNF300 RABGEF1 DAP DCAF4L1 APOL3
BNIP2 ATP6V0E1 CLK4 POP4 CAB39 ST3GAL1 CD27 MT-ND4L UCHL3 ZSWIM6 LOC100129104 FBXL17 STXBP5-AS1 MAN2A1 UCP3 SAP30L-AS1 ACP7 MAP3K20 PRICKLE2 GSDMD CD27-AS1 CD14 CD2AP ROR1 LEPR
DPP7 CASP10 B3GNT2 OXTR ZNF189 MYO1E AVEN TNIK SAMD9L SPON1 RNF4 PLEKHA2 VCPIP1 EDEM1 EMC7 GTF2IRD1P1 CEP41 AP4E1 OTULIN S100A6 ALDH8A1 ERMP1 ZNF780A ANXA4 PRR4
TOR1B TTC1 NOMO1 MACROD2 BZW2 SESTD1 JAK1 TAPBPL EYS NPIPB4 DENND2D CAMTA2 ERGIC2 AGFG2 NDEL1 MT-ATP6 PURA POU2F2 TLR1 TMCC3 FAM81A FCMR RIOK3 LTC4S
